# GTEx Skin 20-29 vs 50-59

Organism: Homo sapiens
Source: Enrichr library GTEx Aging Signatures 2021
Set type: genes differentially expressed between older and younger samples
Resource: https://gtexportal.org/

Up-regulated or higher (250):
ABCB5, ACKR1, ACSM5, ACTA2-AS1, ACTC1, ADAMTS7P1, ADAMTS7P4, ADGRD2, AMY2A, APCS, BCAP31P1, BCAP31P2, BMS1P10, BMS1P22, C16orf89, C1QTNF5, C2, C2CD4B, CADM3, CARD11, CASP12, CAV3, CCDC187, CCIN, CCL13,
CCL19, CCL27, CCL4, CD28, CD40LG, CD69, CD70, CD8A, CDKN2A, CDX1, CELA2A, CELA3A, CELA3B, CETP, CIMAP1C, CLDN11, CLEC2A, CLEC4G, CLPS, CMA1, CNGA3, COL6A5, CPA1, CPNE6, CSAG3,
CTRB1, CTRB2, CTSG, CXCL10, CXCL11, CXCL3, CXCL9, DEFB124, DPP4-DT, DUXAP8, DYNLT5, ELN, EMBP1, ENPP7P2, EOMES, EPHA8, ERAP2, ERMN, EYA4, FAM86GP, FCER2, FGF9, FLJ40194, FMO3, FOS,
FOSB, GALNT8, GATA5, GBP5, GBP7, GOLGA6L3P, GPR149, GPR15, GPR174, GPR55, GRIA3, GRIK2, GRIK4, GSTT2, GUCY2C, GZMB, HCG20, HDC, HHATL, HORMAD1, HTR2A, HYAL1, IFITM4P, IFNL2, IL17REL,
IL33, ISL2, JCHAIN, KARS1P2, KBTBD13, KCND2, KCNJ1, KHDC3L, KIR3DX1, KLHL4, KLRF2, LHCGR, LHFPL4, LINC00677, LINC00943, LINC00960, LINC01159, LINC01239, LINC01254, LINC01443, LINC01558, LINC01605, LINC01914, LINC02167, LINC02511,
LINC02538, LINC02731, LINC02783, LMO3, LMX1A, LOC100128325, LOC100421508, LOC100505685, LOC100506474, LOC101929227, LOC101929532, LOC105370027, LOC105374338, LOC339260, LOC442497, LOC574538, LOC730668, LRFN5, LRRC18, LRRC77P, LRRTM1, LUM, MAS1L, MILR1, MIR122HG,
MIR9-2HG, MMP11, MMP12, MPHOSPH10P3, MRGPRE, MRGPRF-AS1, MRGPRX2, MS4A1, NCR3, NKG7, NKX2-8, NLRP3, NOX4, NPAS4, NR5A2, NXF3, OR10Y1P, OR2W3, OSM, P2RX2, PAX6, PCDHB16, PCDHB2, PCDHB3, PCP4,
PDCD1, PDZPH1P, PI16, PITX2, PIWIL1, PLA2G5, PNLIP, PNMA3, PRF1, PROX1-AS1, PRSS1, PRSS2, PSPC1P1, PTCHD4, PURPL, PYHIN1, RAB6C-AS1, RAPGEF4-AS1, RETN, RFX8, RN7SL566P, RNU6-140P, RNVU1-19, ROCK1P1, RPL13AP16,
RPL7P44, RPS18P14, RPSAP53, RTP4, SAMD3, SCML4, SCN2A, SERPINA10, SFRP2, SH2D1A, SHCBP1, SIGLEC1, SLAMF1, SLC12A1, SLC25A48, SLC52A1, SMARCE1P2, SMG1P4, SOHLH1, SOX1-OT, SP5, SP8, SPOCK3, SPRR2G, STAB2,
SUPT20HL1, TAC3, TBX21, TCERG1L, TCF23, THEMIS, TMC2, TNFSF14, TRAT1, TREM2, TRIM58, TSIX, TSPEAR, UBD, UCHL1, UNC13C, USP24P1, VGLL2, VN1R103P, VTA1P1, WNT16, XIST, XKR4, ZBP1, ZNF385B

Down-regulated or lower (250):
FCRLA, LOC105375924, IRS4, PLA2G10, KRTAP10-10, KRT34, SHH, AWAT2, RPS4Y1, WFDC6, LRRC31, KRTAP9-8, LIPE, TRARG1, GAPDHS, KRTAP10-11, SRY, PAX1, KRTAP9-3, PAPPA2, LOC100421094, KRTAP10-5, APOB, LINC00278, KDM5D,
RD3, SBK3, KRTAP3-1, TRIM67, KRTAP12-1, KRT26, KRTAP10-8, SERTM1, MT1A, KRTAP12-4, LY6G6D, PLA2G2E, PLIN4, KRTAP24-1, ACVR1C, KRT28, WIF1, PRR9, KRTAP9-7, KRTAP5-8, SLC7A5, CIDEC, HERC2P5, DIRAS1, ASB11,
LINC00543, KRTAP5-5, KRTAP2-4, GYG2P1, NEFH, ZFP57, KRTAP10-4, HEPHL1, KRTAP4-2, AWAT1, KRT74, LINC02621, PRKY, KRTAP5-6, SLC45A2, GNG4, KRTAP20-2, HTR3A, RHCG, GJA3, PCK1, KRTAP9-6, NPY2R, KRTAP9-9, KRTAP10-9,
PADI3, UNC5D, KRTAP4-9, CEACAM5, KRT27, DPEP1, KRT85, DGAT2L6, LCE3A, BCAN, KRTAP17-1, KRTAP4-8, RNF17, DCXR-DT, TCHHL1, SH2D5, KRTAP1-1, KRTAP4-3, KRTAP3-2, FABP9, AMBN, PDE3B, MRPL40P1, SPINK7, BTNL8,
KRTAP12-3, CXCL13, KRT18P57, SCD, KRTAP9-4, KRT33A, TCN1, KRTAP5-3, NR1I2, TTTY14, CHI3L1, COL11A1, IL12A-AS1, KRTAP3-3, PHGR1, KRT36, KRTAP7-1, GLRA2, MMP3, PIP, LOC101927354, MEIOB, KRTAP26-1, SNCAIP-AS3, ADH6,
KRTAP5-10, KRT82, CIDEA, ZFY, LRTM2, KRTAP19-5, TXLNGY, SLC22A31, KRTAP10-2, CGA, KRTAP13-2, KRTAP2-2, OPRPN, KRT71, UGT2B28, CALCA, KRTAP1-5, LOC101928881, KRTAP10-12, KRT83, KRTAP4-11, TGM7, KRT33B, RASL10B, KLK3,
LOC100419170, KRTAP10-1, KRTAP10-6, NLGN4Y, ALDH1L1-AS2, KRTAP6-1, KRTAP8-1, KRTAP12-2, SYT13, NEFM, TBL1Y, CLCA1, CRNN, CHAC1, KRTAP16-1, TCHH, KRT39, KRTAP19-3, KRTAP4-12, LINGO1-AS1, S100A3, KRTAP4-5, DDX3Y, XKR3, KRTAP2-3,
MIR2117HG, LINC01634, BCORP1, HSFY3P, KRTAP2-1, MLXIPL, KRTAP29-1, MIXL1, LINC01978, KCNE5, BNIP3P24, KRTAP10-7, MYF6, TGM6, CDH12, ADIPOQ-AS1, RBP4, EIF1AY, KRTAP5-7, UTY, ADIPOQ, KLK4, KRTAP10-3, GPD1, LCT,
KRTAP19-1, KRTAP4-6, ZG16, KRTAP13-1, OLAH, ACTBL2, USP9Y, SCNN1G, KLHDC7B, MIR202HG, KRTAP9-2, G0S2, DSG4, LOC101928858, KRTAP5-11, KRTAP4-4, KRTAP19-4, CALHM4, NPY2R-AS1, CST2, GPRC5D, KRT81, LYG2, ARL14, KRT38,
LINC01433, GYG2, OR2A20P, KRT32, KCNV1, SRRM4, SLC19A3, KRTAP5-1, KRT75, SOHLH2, LGALS12, KRTAP5-4, CST1, CBLN2, KRT25, KRT86, KRTAP11-1, KRTAP4-1, LPL, VSTM2A, CHST2, KRTAP4-7, KRTAP1-3, KRT35, LINC02389
